Organism: Macaca mulatta
Source: Gene Ontology annotations
Aspect: molecular function
Evidence codes: IBA biological aspect of ancestor; IEA electronic annotation

Genes annotated directly (4):
- ANKRD13A (ankyrin repeat domain 13A): enables, IEA; IBA
- ANKRD13B (ankyrin repeat domain 13B): enables, IEA; IBA
- ANKRD13D (ankyrin repeat domain 13D): enables, IBA; IEA
- PLAA (phospholipase A2 activating protein): enables, IBA

Genes annotated directly: enables, IEA (8):
- DNAJB2 (DnaJ heat shock protein family (Hsp40) member B2)
- FAN1 (FANCD2 and FANCI associated nuclease 1)
- HGS (hepatocyte growth factor-regulated tyrosine kinase substrate)
- PEX1 (peroxisomal biogenesis factor 1)
- PEX6 (peroxisomal biogenesis factor 6)
- RIOK3 (RIO kinase 3)
- SQSTM1 (sequestosome 1)
- VCP (valosin containing protein)

Further genes annotated to more specific terms (6):
DNAJC2 JARID2 RNF169 TP53BP1 UIMC1 USP15

GO term: ubiquitin-modified protein reader activity
A molecular adaptor recognizes and binds a target protein containing a ubiquitination modification and brings the target protein into contact with another protein to allow those proteins to function in a coordinated way.
Identifier: GO:0140036
Synonyms: ubiquitin-dependent protein binding
Parent terms: is a ubiquitin-like protein reader activity
Child terms with annotated genes: ubiquitin-modified histone reader activity (6)
